Disease: Saldino-Noonan Syndrome
Species: Homo sapiens
Database: DisGeNET, all sources
UMLS: C0036069
Class: Disease or Syndrome

Score 0.3 or more (14):
DYNC2H1, NEK1, DYNC2I1, DYNC2I2, IFT140, KIAA0586, C2CD3, IFT172, IFT52, DYNC2LI1, WDR35, TTC21B, CEP120, DYNLT2B

Score 0.1 to 0.3 (1):
IFT80

Score below 0.1, mostly text-mined (1):
- UCN2 (urocortin 2)
